# detection of chemical stimulus involved in sensory perception of sweet taste

Organism: Bos taurus
Source: Gene Ontology annotations
Aspect: biological process
Evidence codes: IEA electronic annotation

The series of events required for a sweet taste stimulus to be received and converted to a molecular signal.

Genes annotated directly (2):
- TAS1R3 (taste 1 receptor member 3): involved in, IEA
- TAS1R2 (taste 1 receptor member 2): involved in, IEA

Identifier: GO:0001582
Synonyms: perception of sweet taste, detection of chemical stimulus; perception of sweet taste, sensory transduction of chemical stimulus; sensory detection of chemical stimulus during perception of sweet taste; sensory detection of sweet taste; sensory transduction of chemical stimulus during perception of sweet taste; sensory transduction of sweet taste
Parent terms: is a detection of chemical stimulus involved in sensory perception of taste; part of sensory perception of sweet taste
